Organism: Homo sapiens
Source: Enrichr library PheWeb 2019
Set type: genes mapped to variants associated with a trait
Resource: http://pheweb.sph.umich.edu/

Genes (24):
- GNAL (G protein subunit alpha L)
- KIAA1217 (KIAA1217)
- TRH (thyrotropin releasing hormone)
- ADGRL2 (adhesion G protein-coupled receptor L2)
- DGKB (diacylglycerol kinase beta)
- SEMA3E (semaphorin 3E)
- CERS3 (ceramide synthase 3)
- IRF8 (interferon regulatory factor 8)
- KAZN (kazrin, periplakin interacting protein)
- CLIC6 (CLIC family member 6)
- CBLL2 (Cbl proto-oncogene like 2)
- ADAMTS17 (ADAM metallopeptidase with thrombospondin type 1 motif 17)
- MYL3 (myosin light chain 3)
- CLMB (calcimembrin)
- RUNX3 (RUNX family transcription factor 3)
- EPHA7 (EPH receptor A7)
- THADA (THADA armadillo repeat containing)
- IRF2BPL (interferon regulatory factor 2 binding protein like)
- SLC9A9 (solute carrier family 9 member A9)
- MYO1C (myosin IC)
- PRSS42P (serine protease 42, pseudogene)
- CLEC19A (C-type lectin domain containing 19A)
- NCR2 (natural cytotoxicity triggering receptor 2)
- CPNE4 (copine 4)

Set: Fracture of vertebral column without mention of spinal cord injury
